Organism: Xenopus laevis
Source: Gene Ontology annotations
Aspect: biological process
Evidence codes: IEA electronic annotation

Genes annotated directly (1):
- ccr2.L (chemokine (C-C motif) receptor 2 L homeolog): acts upstream of or within, IEA

GO term: positive regulation of monocyte chemotaxis
Any process that increases the frequency, rate, or extent of monocyte chemotaxis.
Identifier: GO:0090026
Parent terms: is a positive regulation of leukocyte chemotaxis; is a positive regulation of mononuclear cell migration; is a regulation of monocyte chemotaxis
Regulates: positively regulates monocyte chemotaxis
